Organism: Homo sapiens
Source: DisGeNET, all sources
Class: Neoplastic Process

Score 0.3 or more (3):
- ETV6 (ETS variant transcription factor 6)
- NTRK3 (neurotrophic receptor tyrosine kinase 3)
- NF1 (neurofibromin 1)

Score 0.1 to 0.3 (13):
- COL1A1 (collagen type I alpha 1 chain)
- PDGFB (platelet derived growth factor subunit B)
- MTAP (methylthioadenosine phosphorylase)
- FOXC2 (forkhead box C2)
- FN1 (fibronectin 1)
- MMP2 (matrix metallopeptidase 2)
- MMP9 (matrix metallopeptidase 9)
- MMP14 (matrix metallopeptidase 14)
- PLG (plasminogen)
- TNF (tumor necrosis factor)
- TP53 (tumor protein p53)
- VEGFA (vascular endothelial growth factor A)
- CDC123 (cell division cycle 123)

Score below 0.1, mostly text-mined (397):
HIF1A, EGR1, SERPINB2, PLAT, FGF2, GPI, SERPINE1, TIMP2, ANPEP, CCND1, CD44, EWSR1, F3, HRAS, IDH1, TGFB1, BRAF, CDKN2A, CTNNB1, FUS, GFAP, GLB1, HSPG2, IL2, JAK1,
LPA, MDM2, MMP1, MMP3, ABCB1, PLAU, MAPK1, RAF1, SDC2, STAT1, TFPI2, HEATR3, ANG, ANXA5, BCL2, CASP3, CSF2, DDIT3, DLD, E2F1, EGFR, EPHB2, ERBB2, FLT1, GJA1,
NR3C1, HCCS, HGF, HPRT1, HSPA5, HSP90AA1, TNC, IFNG, IL6, CXCL8, IL17A, PDX1, JUN, MET, MKI67, NRAS, PIK3CA, PIK3CB, PIK3CD, PIK3CG, MAPK8, MAP2K1, MAP2K7, PTEN, PTX3,
RAC1, CXCL11, SMARCB1, SOX2, TBX3, TEK, TIMP1, TNFRSF1B, TP53BP1, VEGFC, TNFSF10, PROM1, NES, RALBP1, ZHX2, TBC1D9, SETD2, ANGPT4, MIB1, CREB3L2, CREB3L1, ACTB, PARP1, AGER, JAG1,
AKT1, ALDH1A1, AKR1B1, AMFR, ANXA3, APRT, ARF6, STS, ATF4, ATM, ATR, BCL2L1, BGLAP, BGN, PRDM1, VPS51, CAD, CASP2, CASP8, CAV1, CD36, CD40, ADGRE5, CDKN1A, CDKN2B,
CLU, CMA1, ABCC2, COL1A2, CPE, CRK, MAPK14, CSF1R, CST3, CTAG1B, CCN2, CUX1, ACE, DECR1, DPYD, DPYS, SLC26A2, ELK1, EPHA3, EPHB4, ETV4, FBLN1, FGF1, FLI1, MLANA,
FLNA, FOS, FOSB, GCG, GDF10, GLO1, GPX4, GSK3B, HCLS1, HDAC1, HK1, HLA-C, HSPA1A, HSPA1B, HSPA4, HSPB1, HSPB2, HSPD1, ICAM1, IFNA1, IFNA13, IFNB1, IGF1, IGF1R, IGF2,
IL1A, IL1B, IL2RB, IL10, IL15, ITGA2, ITGA5, ITGAM, ITGB3, JBS, JUNB, JUND, KDR, KIF5B, LAG3, LDLR, LIMK2, LRP6, SMAD2, MDM4, MAP3K1, MAP3K5, MFAP1, KITLG, KMT2A,
MLLT1, MMP13, MSH2, MTF1, MUC4, MYC, NEUROD1, NFKB1, NGF, NME2, ROR1, ODC1, PAEP, PRDX1, PAK1, PAM, PC, PDGFRB, PGF, PIN1, POU5F1, PRKCA, PRKCB, PSAP, PTGS2,
PTK2, PTK7, PVR, PXN, RAC2, RAD17, RAD51, RAD51B, RAP1A, RELA, RET, RNU2-1, ROS1, RRAS, RRM2, CCL2, CCL5, SDC1, SMPD1, SNRPE, SP1, STAT2, STK3, SYN1, SYT1,
TAT, TAFAZZIN, TBX5, TCF3, TERF2, TERT, TGFB2, THBS1, NR2E1, TMSB4X, TNFRSF1A, TOP1, TPSAB1, TPT1, TRAF2, TXN, TYK2, UCN, UQCRFS1, TRPV1, VTN, XPA, CNBP, AIMP2, HMGA2,
MIA, COLQ, RECK, KHSRP, TP63, RNMT, RIPK1, FADD, CREG1, GGH, CDK5R1, ARHGEF7, HSPB3, ANGPTL1, CLDN2, LPAR2, CER1, GRAP2, ABCG2, CHST3, ADAMTS1, TBPL1, CXCL14, AKAP12, TCL1B,
HDAC9, PCLAF, MAFB, TNFSF15, ARL4C, NAMPT, RBM5, SPRY2, AKR1A1, IRF9, MCRS1, AHSA1, PDLIM5, CD226, EBP, POLD3, PTGES3, HPSE, TMED10, RIPK3, SOX21, PSIP1, INSL6, CILK1, KLRK1,
FBXW11, MAU2, KCNH4, C3CER1, TTLL1, RNF19A, POLDIP2, SIGLEC7, ARFIP1, PYCARD, CD274, ADGRE2, MINK1, FOXP3, ASCC1, GAL, HSPA14, GP6, REV1, NCKIPSD, WWOX, MAP3K20, AHI1, PGPEP1, LAMTOR1,
RIF1, MNS1, MEG3, LRIF1, SLC12A9, PDXP, LPAR5, ZNF398, WFDC1, RHBDF1, MMP25, GORASP1, SMYD3, WNK1, RHBDF2, SLTM, ALPK1, SPZ1, SLC39A13, PRRT2, TNFRSF13C, KCNH8, SLCO6A1, NCOA7, TTL,
SLFN5, DDX53, GLIS3, MLKL, CTAG1A, TMED10P1, TRIM59, RSPO2, ZFP57, GSTK1, RTL1, MIR155, MIR197, MIR409, POU5F1P3, POU5F1P4, POTEF, KTWS, H3P41, KLRC4-KLRK1, H3P17, H3P40

Disease: Fibrosarcoma
UMLS: C0016057
